Organism: Homo sapiens
Source: Gene Ontology annotations
Aspect: biological process
Evidence codes: IEA electronic annotation; IMP mutant phenotype; ISS sequence or structural similarity

Genes annotated directly (7):
- PKHD1 (PKHD1 ciliary IPT domain containing fibrocystin/polyductin): involved in, ISS; IEA
- NUPR1 (nuclear protein 1, transcriptional regulator): involved in, ISS; IEA
- CFLAR (CASP8 and FADD like apoptosis regulator): involved in, IEA
- MDK (midkine): involved in, ISS; IEA
- MIR182 (microRNA 182): involved in, IMP PMID:19188590
- YAP1 (Yes1 associated transcriptional regulator): involved in, IMP PMID:29403552
- NPC1 (NPC intracellular cholesterol transporter 1): involved in, IEA

Further genes annotated to more specific terms (12):
RB1 PPARA NEUROD1 PRKAA2 CAST PRKAA1 SRSF6 SERPINB13 TCF7L2 KRT8 WFS1 CARTPT

GO term: negative regulation of epithelial cell apoptotic process
Any process that stops, prevents or reduces the frequency, rate or extent of epithelial cell apoptotic process.
Identifier: GO:1904036
Synonyms: down regulation of epithelial cell apoptotic process; down regulation of epitheliocyte apoptotic process; down-regulation of epithelial cell apoptotic process; down-regulation of epitheliocyte apoptotic process; downregulation of epithelial cell apoptotic process; downregulation of epitheliocyte apoptotic process
Parent terms: is a negative regulation of apoptotic process; is a regulation of epithelial cell apoptotic process
Regulates: negatively regulates epithelial cell apoptotic process
Child terms with annotated genes: negative regulation of keratinocyte apoptotic process (1); negative regulation of hepatocyte apoptotic process (6); negative regulation of type B pancreatic cell apoptotic process (6)
